Organism: Homo sapiens
Source: ChEA3 tissue library, urinary
Content: genes co-expressed with the factor in samples of this tissue

Co-expressed genes (300):
PTPRO, TRIB2, TCF21, CPXM1, SOST, GPC3, WT1, DACH1, NDN, ADAMTS16, ITM2C, NREP, NPHS2, DOC2B, MAGED2, DACT2, ADAMTS15, APLNR, DDN, RP11-366M4.14, ST6GALNAC3, NPHS1, MEST, BMP7, NOX3,
CLIC5, SULT1E1, FNDC5, ALDH1A2, FZD1, FOXC2, CXXC5, ATXN7L3B, SCUBE3, THSD7A, EDNRA, PODXL, ID4, OPCML, GPX7, TEX26, KMT5B, ARHGEF3, GNG2, C1QTNF3, EMX2, TNNI1, EMID1, ROBO2, DNMT3A,
MAGEL2, CADM1, EID1, DOK6, CRB2, KIRREL2, SPOCK2, H3-3B, PALS1, OLFM3, EFNB2, MAGEH1, GUCY1B1, CXCL12, PNMA3, AGTR2, DACH2, H3-3A, SMARCE1, RBP1, EFNB1, HS3ST3B1, NES, RASSF10, ARGLU1,
PPP1R17, GFRA3, DDAH2, MXRA8, ANGPT1, TMCC3, ELFN1, ADD3, OCA2, PKDCC, COL21A1, PTN, KLHL13, CCDC8, POLR2M, LHX1, NR2F2, NRIP2, KANK4, C1orf198, RNF144A, TMEM98, AFP, ZNF618, LRRTM1,
DNALI1, MAP3K1, MOXD1, TRIM44, RET, TERF2IP, TRIL, ZNF467, SHISA3, PCDH18, UBE2E3, NCALD, ZBED3, EGFL6, GJA3, EPHB3, PNOC, MARCKSL1, CDH11, IL17RD, TMX4, KBTBD11, RCBTB2, LRRC4C, TPPP3,
PRL, TCF12, NEUROD1, GPC6, UBTD2, RXFP2, RTN1, TGFBR3, GFRA2, LHFPL3, ATP6V1G1, CD248, HLA-DMB, NEBL, CHRNB3, POU3F4, ID2, PAPPA2, CORO2B, TAF7, STMN2, HEPH, C6orf118, ING3, CLIP3,
CTTNBP2, HMGN3, IL17B, ZNF22, DNER, RFPL4AP6, CCDC160, PARD3B, TIA1, TSHZ1, CLDN19, NPNT, WARS2P1, RIMBP2, RTF1, GNL2P1, SRSF6, NCAM1, PCDH17, HNRNPDL, DCX, FYN, FREM1, TYRO3, SEPTIN7,
MFHAS1, STMN1, HOXA10, C22orf31, LRRC17, SRSF8, CA10, HEYL, SSBP3, IFT74, TSPYL4, AIF1, PLXNA4, SRP14, GNAS, ERBB4, EIF3M, IRX1, SEPTIN11, LRRTM3, HIF3A, GSTA4, ITGA9, SEMA3D, CRISPLD1,
SMO, LIM2, TSC22D1, IL11RA, USP51, COL26A1, SGCG, MAGED1, SLC5A8, DPP6, TENM4, SLC32A1, CTDSP2, GPM6A, NEUROG1, PCDHB15, MYH10, FERMT2, BACE1, SLITRK4, LGR4, TNNC2, KLHL14, LMX1B, RAMP2,
TSPAN2, LAMP5, NTRK2, UBE2R2, CCDC198, RYBP, FMN1, RTL5, TSPAN3, KAT6B, RBMS1, SEPTIN6, DCAF5, OLFML3, FAM171A1, CNTN2, MFAP2, NPAS3, UTP14C, HRC, GABPB1, ARNT2, ING4, EDN3, TMEFF2,
EFNB3, RAB14, PDE6B, CFDP1, LGI2, PRR32, FLRT2, BTBD17, FRMD1, NOL4L, UBXN4, RBM22, DCAF7, NKAIN2, FRAS1, ZNF423, VEZF1, ARMH4, SMARCA1, PTPRD, BORCS7, LANCL2, C5orf24, SDC2, IGFBP2,
ZC3H13, EPHA4, ADGRA2, SPATA13, ZNF362, LMO4, DYNLL1, HEPACAM, LRRIQ1, TGIF2, ZNF354C, PLAGL1, EPM2AIP1, PNMA8A, YTHDC1, WDR86, MYBPH, COL9A1, RPSAP48, CNTN4, MYF6, IFITM2, GPRC5B, RPL10A, BMPR1B

Transcription factor: MAFB (MAF bZIP transcription factor B)
